Organism: Homo sapiens
Source: Rat Genome Database disease ontology annotations
Evidence codes: IAGP association of genotype and phenotype

Genes annotated directly (2):
- NOTCH3 (notch receptor 3): IAGP from ClinVar
- PDGFRB (platelet derived growth factor receptor beta): IAGP from OMIM; IAGP from ClinVar PMID:12181311; IAGP from ClinVar PMID:23731542; 4 more

Disease: infantile myofibromatosis 1
An infantile myofibromatosis that has material basis in heterozygous mutation in the PDGFRB gene on chromosome 5q32.
Identifier: DOID:0070666
Synonyms: IMF1
Parent terms: is a autosomal dominant disease; is a infantile myofibromatosis
